# Anxiety Disorder

Organism: Homo sapiens
Source: Enrichr library GeDiPNet 2023
Set type: genes associated with a disease
Resource: http://gedipnet.bicnirrh.res.in/

Genes (388):
ACSL4 ADCY2 ADCY5 ADGRV1 ADNP ADORA2A AGBL2 AHI1 AIP ALDH5A1 ANG ANOS1 ANXA11 APP AREL1 ARHGAP27 ARID2 ARSG ARVCF AS3MT ASH1L ASXL3 ATP1A3 ATXN2 BAIAP2
BAZ1B BCL11B BDNF BMPR1A BORCS7-ASMT BPTF C9orf72 CACHD1 CACNA1A CACNA1C CACNA1H CADM2 CARTPT CASR CCNF CDH23 CDK13 CELF4 CEP78 CFAP410 CHCHD10 CHD7 CHMP2B CHRNA5 CHRNB2
CIB2 CLCN4 CLIP2 CLN3 CLPB CLRN1 CNGB3 CNNM2 CNR1 COMT COQ2 COQ8A CPOX CRH CRHR1 CRHR2 CRP CYP17A1 DAO DCTN1 DEAF1 DENND1A DENND1B DISC1 DIXDC1
DNAH1 DNAJC6 DNMT1 DNMT3A DRD2 DSCAM DTD1 DUSP6 EDIL3 EHMT1 ELN ELP4 EOMES EPCAM EPHA4 ERBB4 ERCC6L2 FA2H FAM120A FAN1 FGF17 FGF8 FGFR1 FIG4 FLII
FMR1 FOS FPR1 FUS GABRA1 GABRA2 GABRB3 GABRD GABRG2 GCH1 GIGYF2 GLA GLE1 GLO1 GLT8D1 GM2A GNA11 GNAS GNB1 GNRH1 GNRHR GP1BB GPR101 GRIN2A GRM8
GRN GTF2I GTF2IRD1 HARS1 HBB HCN1 HDAC8 HFE HIRA HIVEP2 HLA-DQA1 HLA-DQB1 HMBS HNRNPA1 HNRNPH2 HS6ST1 HSPG2 HTR2A HTR7 HTRA2 IFNA2 IGF1R INA IQSEC2 ITIH1
ITIH3 JMJD1C JPH3 JRK KANSL1 KAT8 KCTD17 KISS1 KISS1R KMT2A KMT2E KPTN KRAS LAMA1 LARP7 LIMK1 LINC01876 LINC02210-CRHR1 LINC02503 LMTK1 LRRK2 MADD MAGI1 MAGI2 MAPT
MATR3 MDK MECP2 MEN1 MFAP3L MIF MIR34A MIR9-2HG MLH1 MLH3 MLXIPL MMAB MSH2 MSH6 MSRA MSTO1 MT-CO1 MT-CO2 MT-CO3 MT-ND1 MT-ND4 MT-ND5 MT-ND6 MT-TF MT-TH
MT-TL1 MT-TQ MT-TS1 MT-TS2 MT-TW MTCH2 MYO1H MYO7A NAGS NDP NDST3 NEFH NEK1 NFASC NFIA NFIX NIPBL NISCH NKX2-1 NONO NPS NPY NPY1R NSF NSMF
NT5C2 OCRL OPTN OR8A1 OTX2 OXT PAH PAK3 PALM PAM PARK7 PAX6 PCCB PCDH15 PCDH19 PDE10A PDE11A PDE4B PDGFB PDZD7 PFN1 PHIP PIK3CA PINK1 PMS1
PMS2 PODXL POLG POLG2 PON1 PON2 PON3 PPARGC1A PPM1D PPOX PPP2R2B PQBP1 PRKAR1A PRKAR1B PRKN PRNP PROK2 PROKR2 PROX2 PRPH PRRT2 PSEN1 PSEN2 PSMD12 PTCH1
PTEN PTPRT RAD21 RAD51 RAI1 RBFOX1 RBX1 RDUR RFC2 RLIM RNF103-CHMP3 RNF125 RPS20 RPS6KL1 RREB1 RRM2B RSRC1 SATB2 SCN1A SCN1B SCN2A SCN9A SDK1 SEC24C SEMA4A
SERPINA1 SETD2 SETD5 SGCE SGCZ SHANK1 SLC20A2 SLC25A4 SLC2A1 SLC35C1 SLC38A3 SLC45A1 SLC6A19 SLC6A3 SLC6A4 SMC1A SMC3 SNCA SOD1 SOX13 SOX5 SPART SPECC1L SPI1 SPRING1
SPRY4 SQSTM1 SRPX2 STAB1 STAG2 STIMATE STIMATE-MUSTN1 STUB1 STX16 STX1B SUOX TAC3 TACR3 TAF15 TAFA2 TARDBP TBK1 TBL2 TBX1 TCF20 TG TGFBR2 THOC2 TLK2 TLR9
TMEM106B TMEM161B-DT TNF TOR1A TP53 TREM2 TSNARE1 TTC19 TWF2 TWNK UBQLN2 UCHL1 UCN UFD1 UNC13A USH1C USH1G USH2A USP7 USP8 VAPB VCP VPS13A VPS13C WAC
WBP1L WBP2 WDR11 WDR82 WFS1 WHRN WSCD2 XK YWHAG ZC3H7B ZCCHC14 ZFHX3 ZNF646
